Posterolateral visual area, layer 6b
Mus musculus, Enrichr library Allen Brain Atlas

Set type: genes expressed above or below the brain average in a brain structure
Resource: http://www.brain-map.org/

Up-regulated or higher (301):
LOC102723545, Aldh1b1, Ncaph2, Osbpl11, Mphosph6, Ccl4, Hs3st2, Mcm7, Pla2g5, Tent2, Pxdn, Bmp3, Bmal1, Arnt, Nudcd3, Baiap2l2, KIAA0430, Slc35b3, Sumo2, Gnb1l, Tbc1d24, Ankrd29, Igsf21, Gmpr2, Cap1,
Rell1, Zfp641, Rab26, Gcm2, Prkag2, Prkrip1, Psd3, Osbpl10, Gxylt2, Polr2c, Col6a1, Tnni3k, Ralbp1, Bax, Eya4, Macrod2, Hoxc10, Rnf130, ZNF729, Cercam, Sh3gl3, Adamts9, Clstn2, Arhgef12, Pop4,
ZNF597, Prpf38a, Ovch2, Rxfp1, Rnf24, Ptk7, Col5a1, Ssr2, Zbtb7a, Glb1l2, Spib, Dpy19l1, Khdrbs3, Ier5, Agpat2, Cldn9, Zmiz2, Slc8a1, Col4a4, Ferd3l, Dcaf12l2, Ppwd1, Crygc, Ash1l, Slc4a10,
Klc3, Ulk3, Wdr4, Cdc25c, Pip5k1c, Or2t1, Gosr1, Hdac4, Map3k5, Papola, Trafd1, Slc35b1, Fasn, Ak2, Rab11fip4, Nfia, Ephb6, Nfix, Myh11, Ubxn2b, Xkr7, Cntn3, Tceal9, Mfsd2b, Nfya,
Kif23, Pheta2, Per2, Ptpn18, Zc3h14, Pabpn1l, Pou2f2, Pak5, Ammecr1l, Tmbim4, Picalm, Ergic1, Camsap3, Lrrc8b, Cdk2, Arhgef16, Map3k11, Ankrd17, E2f8, Cst6, Fbxl16, Satb1, Slc60a1, Noazfp, Thbs4,
Grip2, Cd1d1, Rbm6, Nsmce4a, Hrh1, Zfp647, Fgf4, Tanc2, Arhgap4, Gpi1, Rab20, Ifrd2, Flt3l, Hdlbp, Or6f1, Trim59, B3galt1, Cplx3, Prrg1, Adck5, Dkk3, Ift54, Tatdn2, Aggf1, Ykt6,
Hdhd5, Rph3al, Pitx3, Fpgt, Serpinb13, Ccn1, C8ORF34, Pacs1, Erf, Ccn2, Plekhm1, Gata3, Prph, Tnfaip2, Add1, Tle4, Ppp1r17, Dlx3, Itgb7, Nfe2, Sytl2, Adam10, Atxn1, Chsy3, Adam17,
Tmem236, Trhde, Ppid, Vkorc1l1, Pcna, Tmem33, Crnkl1, Ccdc27, Spint1, Efhd2, Rsf1, Per1, Cox4i2, Snai1, Gdf7, Dvl1, Acot12, Fhip1b, Flrt1, Nudt4, Atp1a1, Gng12, Lrrc25, Bnip3l, Cdh20,
Arfip2, Samd7, Cd34, Gpd2, Cnot7, Pcdhga1, Ep300, Ankle2, Zfp827, Gpank1, Med12, Grk3, Helb, Phc1, Nr4a1, Nr2f1, Slc1a2, Tlx1, Pdlim1, Slc30a7, Ube2i, Lamb3, Grm3, Sdk2, Fam110c,
Actg2, Nr3c1, Taf9, Foxm1, Chd2, Mmp17, Vps26a, Igdcc3, Cdh18, Ypel3, Chmp1a, Pcdha12, Xab2, Fbln2, Apbb1, Arhgap32, Golga7b, Ctnnb1, Dppa2, Arhgap26, Hoxa5, Rims2, Olfm1, Dll4, Bhlha9,
Arl4d, Ece1, Prkcz, Gng2, Hp1bp3, B3galt2, Trpc4ap, E2f1, Prg2, Sumo1, Pex12, Or6a2, Cuzd1, Smpd1, Mmp16, Rbl1, Memo1, Mapk10, Insm2, Myo9b, Cdrt4, Uncx, Aldh3a1, Klf5, Ranbp10,
Arhgap25, Mamstr, Crx, Arl1, Trib1, Ndst1, Ddx42, Dnajb8, Dock2, Pbrm1, Abhd14b, Polr3c, Rprm, Trak2, Vps37b, Rpgrip1, Atp8b2, Slc1a5, Myl4, Gjb3, Sp4, Pitx2, Prdx2, Kbtbd2, Mdp1,
Ccdc86

Down-regulated or lower (300):
Decr1, Pld5, Glo1, Patl2, Srd5a3, CXORF23, Pcdhb14, C1ORF100, Prpsap2, Trarg1, Rasa4, Pnp, Ift122, Creb3l1, Jkamp, Gng7, Or2ag1, Gpr22, Slc5a8, Hephl1, Chek2, Fermt3, C14ORF169, Trip11, Noto,
Hsd17b2, C16ORF72, Oc90, Lipi, Tcea3, Bcs1l, Megf11, Hddc2, Zfand2b, Gkap1, Or11h6, Ebf3, Ankdd1b, Dact1, Pik3r4, Irx4, Prss42, Zfp518a, Dck, Eif4enif1, Ostc, Snrnp48, Hdx, Actl7b, Zfhx3,
Ctxn2, Napepld, TAS2R7, Tyk2, Mael, Mmp15, C20ORF196, Hck, Lmod2, Ino80d, Txnrd3, Zfp82, Pde6h, Zdhhc19, Ric8b, Rab32, Col9a2, Tfpi, Ppp4c, Ddx52, Eif2b3, Chst7, Zcchc4, Slamf7, Ddx60,
AIM1, Trp53i13, Sigirr, Coq7, Prdm14, Kti12, Liph, Gch1, Tbc1d12, Itpkb, Slc16a3, Rtp1, Ints2, Pkd2l2, Tmem176a, Omp, Klhl9, CYP2C18, Serpinb2, Msrb3, Nubp2, Wdr55, C1ORF50, Bet1, Slc30a10,
Spata22, Psmg2, Amacr, St18, Isoc1, Cib1, Reg3g, C8ORF58, Ppy, Pkhd1, Mab21l2, Ublcp1, Ptbp2, Avpr2, Gstm2, Panx3, Pappa2, Bbox1, Hexim2, Dpm3, Entpd2, Cep164, LOC101929327, Hoxb6, Tapbp,
Cd177, Adam28, Agrn, Sgce, Dnajb4, Ptpn13, Chaf1a, Ptgfr, Ctnnal1, Rnf7, C14ORF39, Prss41, Krt13, Akap8, Cdkn2a, Mylk4, Elof1, Cdkal1, Samd4, Dock11, Ppih, Trpm5, Fitm1, Pym1, Adat1,
Gpr160, Chtf18, Dnm2, Gemin5, Rpp40, Fam185a, Lancl3, Spo11, Fbxl13, Mpnd, Tmigd1, Pde3a, Pak2, Pals1, Mrgprx3-ps, Tcn2, Zfand2a, Abcg2, Tll2, Tmf1, FAM90A1, Scn10a, Dynlt2b, Asb14, Fmnl3,
Cep120, Polr3e, Nid2, Bmpr1b, Tnfrsf13c, Timm23, Izumo1r, Ubqlnl, Tapbpl, Plekhm3, Pdcd2l, Ifit1, Ttll12, SULT1C3, Cacfd1, Clrn3, Spag6, Spr, Dtd1, Ccdc89, Atp11c, Zbtb25, Plpp4, Pkp4, Agtrap,
Styxl1, Srpk3, Ahcyl2, Fpgs, NAT6, B4galnt2, Xdh, Prdm9, Jag1, C15ORF26, Fmo5, Erp27, Arpc2, Msh5, Pla2g4c, Mycbpap, Vars1, Actr5, Cdca4, Armcx6, Marchf10, Veph1, Gstcd, Cyp2e1, Ncf4,
Polr2b, Aspm, Ube2v2, Dscc1, Sycp2, Zswim2, Spats2, Ift52, Sox15, Adamdec1, Inmt, Pnpla5, OR7C1, Il17rc, Bcl6b, Nhsl1, Lars2, LOC101929469, ZNF627, Mrgpre, Vps50, Tmem53, Or1d2, Pikfyve, Mcm8,
Col6a6, Mepce, Hyal3, Axin1, Ftmt, Cyp1b1, Angptl4, Acadsb, Lat2, Lrat, Clec4d, Cdr2, Smad2, Vasp, Pcsk4, Fbxo5, Upk3b, Ifnk, CYP2C9, Reps1, Notch4, Or10a2, Pdp2, Zhx3, C10ORF128,
TAS2R40, Pax2, Lrrc49, Tmem106c, Rpa2, Gpr153, Cdc50b, Atpsckmt, Tgif2, Ptpn22, Or52h1, Clec14a, Bmx, Fig4, Pmel, Gpc5, Vsig10, Rtn4ip1, Vgll1, Paqr5, Msx1, Tent5b, Riok2, Tmem67, Nos2
